AMPA glutamate receptor clustering (GO:0097113)
Mus musculus, miEAA, GO Annotations indirect mature

microRNAs (6):
- mmu-miR-9-5p
- mmu-miR-3065-5p
- mmu-miR-134-5p
- mmu-miR-30e-5p
- mmu-miR-466l-3p
- mmu-miR-340-5p
